Compound: Glycocholic acid
Species: Homo sapiens
Database: DSigDB
Evidence: text mining of abstracts

Genes named with it (1):
- INS (insulin): PMID 21822379, 21465487, 22369880, 21214425, 23089580, 21521075
